Organism: Homo sapiens
Source: MSigDB 2026.2.Hs, GO biological process

Members (70):
- TRAM1L1 (translocation associated membrane protein 1 like 1)
- TOMM70 (translocase of outer mitochondrial membrane 70)
- DNAJC19 (DnaJ heat shock protein family (Hsp40) member C19)
- AP4M1 (adaptor related protein complex 4 subunit mu 1)
- TOMM22 (translocase of outer mitochondrial membrane 22)
- TRAM2 (translocation associated membrane protein 2)
- PAM16 (presequence translocase associated motor 16)
- PEX5L (peroxisomal biogenesis factor 5 like)
- ROMO1 (reactive oxygen species modulator 1)
- PRF1 (perforin 1)
- GRPEL2 (GrpE like 2, mitochondrial)
- TOMM20 (translocase of outer mitochondrial membrane 20)
- HSPA5 (heat shock protein family A (Hsp70) member 5)
- AZGP1 (alpha-2-glycoprotein 1, zinc-binding)
- C2CD5 (C2 calcium dependent domain containing 5)
- SRP14 (signal recognition particle 14)
- RTN2 (reticulon 2)
- GRPEL1 (GrpE like 1, mitochondrial)
- HPSE (heparanase)
- TIMM21 (translocase of inner mitochondrial membrane 21)
- SEC61A1 (SEC61 translocon subunit alpha 1)
- MCL1 (MCL1 apoptosis regulator, BCL2 family member)
- PEX7 (peroxisomal biogenesis factor 7)
- SSR1 (signal sequence receptor subunit 1)
- TIMM22 (translocase of inner mitochondrial membrane 22)
- PEX12 (peroxisomal biogenesis factor 12)
- TRAM1 (translocation associated membrane protein 1)
- TIMM17B (translocase of inner mitochondrial membrane 17B)
- TOMM7 (translocase of outer mitochondrial membrane 7)
- SEC62 (SEC62 preprotein translocation factor)
- TOMM40L (translocase of outer mitochondrial membrane 40 like)
- TIMM17A (translocase of inner mitochondrial membrane 17A)
- PEX26 (peroxisomal biogenesis factor 26)
- DNAJC15 (DnaJ heat shock protein family (Hsp40) member C15)
- HSPA9 (heat shock protein family A (Hsp70) member 9)
- SSR2 (signal sequence receptor subunit 2)
- PEX16 (peroxisomal biogenesis factor 16)
- HSPA4 (heat shock protein family A (Hsp70) member 4)
- PEX6 (peroxisomal biogenesis factor 6)
- HSP90AA1 (heat shock protein 90 alpha family class A member 1)
- USP9X (ubiquitin specific peptidase 9 X-linked)
- PEX14 (peroxisomal biogenesis factor 14)
- TIMM44 (translocase of inner mitochondrial membrane 44)
- TOMM20L (translocase of outer mitochondrial membrane 20 like)
- TIMM50 (translocase of inner mitochondrial membrane 50)
- PEX2 (peroxisomal biogenesis factor 2)
- PEX1 (peroxisomal biogenesis factor 1)
- SSR3 (signal sequence receptor subunit 3)
- DNLZ (DNL-type zinc finger)
- PEX13 (peroxisomal biogenesis factor 13)
- TRIM37 (tripartite motif containing 37)
- LONP2 (lon peptidase 2, peroxisomal)
- SEC61A2 (SEC61 translocon subunit alpha 2)
- PEX5 (peroxisomal biogenesis factor 5)
- SAMM50 (SAMM50 sorting and assembly machinery component)
- TOMM34 (translocase of outer mitochondrial membrane 34)
- ZFAND2B (zinc finger AN1-type containing 2B)
- SEC61G (SEC61 translocon subunit gamma)
- BLOC1S3 (biogenesis of lysosomal organelles complex 1 subunit 3)
- SEC63 (SEC63 protein translocation regulator)
- TOMM40 (translocase of outer mitochondrial membrane 40)
- SSR4 (signal sequence receptor subunit 4)
- PEX39 (peroxisomal biogenesis factor 39)
- TIMM23 (translocase of inner mitochondrial membrane 23)
- PEX10 (peroxisomal biogenesis factor 10)
- SEC61B (SEC61 translocon subunit beta)
- TMED10 (transmembrane p24 trafficking protein 10)
- TIMM23B (translocase of inner mitochondrial membrane 23 homolog B)
- SRP54 (signal recognition particle 54)
- ABCA1 (ATP binding cassette subfamily A member 1)

Gene set: GOBP_PROTEIN_TRANSMEMBRANE_TRANSPORT
protein transmembrane transport
Exact source: GO:0071806
